DGIdb Drug Targets 2026
Organism: Homo sapiens
Source: Harmonizome
Sets of proteins targeted by drugs by data aggregation

ITGB2 (MLN-01)
DKC1, TEP1, TERT (HTERT VACCINE V934/V935)
OPRM1 (EG-1-230)
GRPR ([125I]GRP (HUMAN))
IMPA1, GSK3A, GSK3B (LITHIUM CITRATE)
TARDBP (2-PHENYL-1H-INDOLE)
KCNH1, KCNH2, CYP2C19, CYP2D6 (E4031)
CHRM1 (CYCRIMINE)
CHEK1 (BEN-28010)
INSR (INSULIN SENSITIZER S-707106)
HCAR1 (COMPOUND 2 [PMID: 24486398])
SMAD3 (QUINOXALINE)
CHRNA1 (Α-CONOTOXIN MI)
HMGCR (COMPOUND 3 [DREYER ET AL., 1991])
CTSG (COMPOUND 1 [PMID: 11425539])
GPR87, P2RY10, LPAR3, LPAR1 (DIOCTANOYLGLYCEROL PYROPHOSPHATE)
P2RY6 (MRS2957)
HSPB6 (AZX-100)
MAP3K6, MAP3K5 (COMPOUND 10 [PMID: 23147077])
IL2RA (INTERLEUKIN-2 GENE)
EYA2, FEN1, USP1, POLI, POLK, EHMT2 (AMARANTH)
SSTR2 (SIFA-ASN(ACNH-Β-GLC)-TYR3-OCTREOTATE)
CHRM1 (AZD-6088)
F2 (DABIGATRAN ETEXILATE MESYLATE)
CRHR2, CRHR1 (UROTENSIN 1 (FISH))
FPR2 (UPAR FRAGMENT)
CCR3 (RO116-4875/608)
PTGER4 (ONO-AE1-437)
HRH4 (JNJ-10191584)
ROCK1, ROCK2 (DE-104)
